Organism: Rattus norvegicus
Source: miEAA, miRWalk GO mature

microRNAs (1):
rno-miR-494-3p

microRNA set: GO0007178 transmembrane receptor protein serine threonine kinase signaling pathway
